# vitamin binding

Organism: Canis lupus familiaris
Source: Gene Ontology annotations
Aspect: molecular function
Evidence codes: IEA electronic annotation

Binding to a vitamin, one of a number of unrelated organic substances that occur in many foods in small amounts and that are necessary in trace amounts for the normal metabolic functioning of the body.

Genes annotated directly (2):
- GGCX (gamma-glutamyl carboxylase): enables, IEA
- PYGL (glycogen phosphorylase L): enables, IEA

Further genes annotated to more specific terms (100):
HLCS, KYNU, PLOD3, TTPA, GAD2, ALB, ALAS1, MMUT, PLOD2, AGXT, PLOD1, TAT, CBS, ETNPPL, SLC19A1, PC, AGXT2, GPT, MTR, P4HA3, GAD1, MMAB, RHO, GPT2, SPTLC3,
RBP4, DDC, DHTKD1, GADL1, P4HA2, PSAT1, OGDHL, MOCOS, KYAT3, PYGB, GOT1, ABAT, GC, ADH4, AFM, FTCD, HDC, CBLIF, EGLN2, THNSL2, LOC119878488, TKTL1, A0A8I3S643, TKT, TCN2,
PHYKPL, EGLN3, CTH, OGFOD2, RBP3, A0A8I3S6B4, A0A8I3MNV6, MTARC1, LOC483960, OPN3, P4HA1, TPK1, SHMT1, ALAS2, PYGM, P3H1, AADAT, P3H2, MTHFS, SPTLC2, VDR, HACL1, NFS1, OGFOD3, GLDC,
SGPL1, HACL2, SGSM2, EGLN1, SHMT2, SPTLC1, OGDH, OPN4, LOC609612, P3H3, GCAT, KYAT1, P4HTM, PLPBP, GOT2, PHYH, PDXDC1, FASN, OAT, RBP1, LOC119868948, OPN5, CSAD, OGFOD1, SDS

Identifier: GO:0019842
Parent terms: is a small molecule binding
Child terms with annotated genes: vitamin D binding (2); folic acid binding (4); vitamin E binding (2); biotin binding (2); retinal binding (5); retinol binding (4); thiamine binding (1); thiamine pyrophosphate binding (7); phosphopantetheine binding (1); L-ascorbic acid binding (17); cobalamin binding (6); vitamin B6 binding (51)
